Organism: Homo sapiens
Source: Human Phenotype Ontology gene annotations

Genes with this phenotype in their diseases (1):
- LONP1 (lon peptidase 1, mitochondrial): CODAS syndrome (OMIM:600373)

Further genes annotated to more specific terms (21):
- ADAMTSL2 (ADAMTS like 2)
- CANT1 (calcium activated nucleotidase 1)
- CDC6 (cell division cycle 6)
- CHST3 (carbohydrate sulfotransferase 3)
- COG1 (component of oligomeric golgi complex 1)
- COL11A2 (collagen type XI alpha 2 chain)
- COL2A1 (collagen type II alpha 1 chain)
- COMP (cartilage oligomeric matrix protein)
- DYM (dymeclin)
- EXTL3 (exostosin like glycosyltransferase 3)
- GLB1 (galactosidase beta 1)
- HS2ST1 (heparan sulfate 2-O-sulfotransferase 1)
- IFT140 (intraflagellar transport 140)
- KIF22 (kinesin family member 22)
- MATN3 (matrilin 3)
- PIK3C2A (phosphatidylinositol-4-phosphate 3-kinase catalytic subunit type 2 alpha)
- PLOD3 (procollagen-lysine,2-oxoglutarate 5-dioxygenase 3)
- RNU4ATAC (RNA, U4atac small nuclear)
- SMARCAL1 (SNF2 related chromatin remodeling annealing helicase 1)
- TRAPPC2 (trafficking protein particle complex subunit 2)
- TRPV4 (transient receptor potential cation channel subfamily V member 4)

Phenotype: Absent epiphyses
Identifier: HP:0010577
Synonyms: Absent end part of bone
Parent terms: is a Abnormal epiphysis morphology
Child terms with annotated genes: Aplasia/Hypoplasia of the capital femoral epiphysis (19); Absent knee epiphyses (1); Absent epiphyses of the phalanges of the hand (1)
